microRNA set: Autoimmune Diseases [unspecific]
Species: Homo sapiens
Database: miEAA, HMDD precursor

microRNAs (21):
- hsa-let-7a-5p
- hsa-mir-10a
- hsa-mir-125a
- hsa-mir-126
- hsa-mir-142
- hsa-mir-146a
- hsa-mir-150
- hsa-mir-155
- hsa-mir-16-1
- hsa-mir-16-2
- hsa-mir-181a-2
- hsa-mir-1908
- hsa-mir-200c
- hsa-mir-21
- hsa-mir-223
- hsa-mir-29a
- hsa-mir-301a
- hsa-mir-30a
- hsa-mir-326
- hsa-mir-34a
- hsa-mir-3614
